Thyroid Cancer, Nonmedullary, 4
Rattus norvegicus, Rat Genome Database disease ontology annotations

Identifier: DOID:9003422
Synonyms: NMTC4
Parent terms: is a papillary thyroid carcinoma
Evidence codes: ISO sequence orthology

Genes annotated directly (1):
- Foxe1 (forkhead box E1): ISO from OMIM; ISO from ClinVar PMID:25381600
